Set: cellular response to prostaglandin stimulus
Species: Homo sapiens
Database: Harmonizome dataset GO Biological Process Annotations
Description: Any process that results in a change in state or activity of a cell (in terms of movement, secretion, enzyme production, gene expression, etc.) as a result of a prostagladin stimulus. (Gene Ontology, GO_0071379)
Link: http://amigo.geneontology.org/amigo/term/GO:0071379
Set type: biological process
Association: gene-biological process associations from curated gene annotations
Measurement: association by literature curation

Genes (14):
- GNB1 (G protein subunit beta 1)
- SFRP1 (secreted frizzled related protein 1)
- PTGDR (prostaglandin D2 receptor)
- AKR1C2 (aldo-keto reductase family 1 member C2)
- AKR1C3 (aldo-keto reductase family 1 member C3)
- PAX6 (paired box 6)
- PTGFR (prostaglandin F receptor)
- PTGER2 (prostaglandin E receptor 2)
- TNC (tenascin C)
- APOB (apolipoprotein B)
- GNG2 (G protein subunit gamma 2)
- TNFSF4 (TNF superfamily member 4)
- PPARG (peroxisome proliferator activated receptor gamma)
- ADCY6 (adenylate cyclase 6)
